Organism: Canis lupus familiaris
Source: Gene Ontology annotations
Aspect: biological process
Evidence codes: IBA biological aspect of ancestor; IEA electronic annotation

Genes annotated directly (3):
- SLC16A7 (solute carrier family 16 member 7): involved in, IBA; IEA
- LOC100686848 (monocarboxylate transporter 1-like): involved in, IEA
- LOC119866851 (monocarboxylate transporter 1-like): involved in, IBA; IEA

GO term: plasma membrane lactate transport
The directed movement of lactate across a plasma membrane.
Identifier: GO:0035879
Synonyms: lactate plasma membrane transport
Parent terms: is a lactate transmembrane transport
